Organism: Arabidopsis thaliana
Source: AGRIS AtRegNet (part 1 of 6)

DAP-seq targets, PMID 27203113 (14732):
SK4, AT4G24780, NUDT18, ZCF125, VAMP711, AT4G38052, AT1G35200, AT3G56770, AT2G34240, AT4G06483, AT3G30170, GLR2.5, AT3G23510, AT3G25030, AT5G56690, KMS2, OFP12, AT2G10253, MIR160c, AT5G17270, AT1G61150, AT2G35155, AT5G41760, AT5G14690, AT3G54040,
AT1G21090, AT1G70518, JMT, AT2G25650, BRC1, AT4G34840, AT1G64610, ATGP4, AT5G22545, RAB1A, AT3G29690, AT1G09460, MYB53, FRS4, TPR15, AT5G22690, AT1G32360, AT1G63430, AT1G63010, AT2G10265, AT3G58690, AT3G30416, MES16, AT1G63660, AT4G33320,
AT5G60260, AT3G12880, MIR168a, AT1G76870, AT1G32650, AT1G44940, AT5G07980, DMP1, AT4G17310, MIR396a, AT4G32600, AT1G33300, AT1G72141, AT2G28490, AT1G49260, MYB31, AT4G04655, AT1G79070, MYB19, AT1G25390, TTL4, CWLP, CPK23, TPR16, AL6,
AT4G26950, SARD1, SCRL16, AT5G02330, AT5G51800, AT1G48095, AT5G34880, AT3G17190, AT4G26470, AT1G05205, AT3G32130, AT2G40130, AT5G06470, UBC26, AT5G16286, AT5G49110, AT3G32021, PHYC, AT5G39330, THO1, AT3G05936, AT1G55660, UF3GT, PBP1, SGR4,
NAC044, AT4G16330, AT3G45242, AT2G22610, SDIR1, AGP7, AT2G16180, ROPGEF10, AT2G45403, SCAMP2, AT1G48510, RHS8, HVA22E, PWD, AT2G03750, AT1G04330, AT2G44280, HRB1, CXE5, AT1G77500, AT1G68850, WRKY53, NTRB, ZW2, AT1G22250,
AT3G24020, AT1G41810, SUA, AT1G13340, AT2G13118, AT4G13215, JAX1, AT2G47630, AT3G61660, AT1G76140, 3BETAHSD/D2, WRKY59, AT1G33200, AT5G17440, NAC071, AT3G15870, AT3G21140, GRIK1, AT4G12540, AT5G26582, AT4G06585, ARV1, CYP71A13, GSK1, AT2G13750,
AT1G56210, AT1G53035, MYB101, AT4G14390, SNL3, AT2G21720, ABCG22, AT4G16935, AT5G58390, AT5G22791, AT3G60610, bHLH39, AT2G15320, MLP-300B, INO80, AT1G21651, AT5G66675, FRD3, TRM31, MIR407, CMT2, AT1G22170, AT1G09920, AT1G48080, AT4G11400,
AT5G14030, PDLP8, AT4G15630, RGP2, AT1G75230, PP2-A8, AT1G60060, ERD3, AT3G08670, ATML1, AT1G20300, APG7, DEL2, AT3G48790, AT3G59340, AT1G80870, HCS1, UBP19, AT1G19690, TBL43, AT5G23110, AT5G24557, CRF4, INV-E, AT3G59450,
ARL2, SHY2, AT1G21400, AT5G50011, AT3G32904, ARK3, AT4G10480, AT2G13363, ROP1, AGL62, AT2G12330, GAD3, AT2G36720, EIF4A1, GSTF11, AT4G37095, TMAC2, AT5G28288, AT3G45120, AT1G52565, AT1G31730, AT5G63060, AT5G11660, AT5G01020, GATA12,
AT3G12840, AT3G29775, AT3G24760, AT1G67310, AT4G17720, AT3G05260, AT4G29035, AT5G10290, THAS1, CYP71B22, NOV, AT3G63240, WRKY24, AT5G01290, AT3G23325, ATLP-1, HSP91, AT3G28780, AT1G72840, emb1027, AT3G20200, LTP12, AT1G55260, AT1G70185, MYB29,
AT3G30831, AT1G68220, AT3G44704, AT1G35300, AT1G31500, RABA1b, AT4G04972, AT1G17860, PAP28, AT4G01670, AT1G19620, AT1G70885, bZIP7, AT5G49100, AT1G65710, AT4G04390, AT4G08347, AT1G74510, NAF1, AT3G50040, AT2G13274, AT5G19165, AT4G26020, AT3G29110, AT5G65207,
AT1G75990, AT3G07180, AT2G41905, AT1G11230, PSBX, IQD29, GLR2.4, AT2G04770, AT1G09300, PMT1, MIR157a, GLYR1, AT4G24550, AT4G22980, AT1G76010, RLP53, CIPK5, AT4G28370, D6PKL2, PRP2, SWEETIE, AT4G16563, AT3G21338, QQT2, AT1G23340,
AT3G48710, AT3G56680, BRK1, JAR1, PROT2, scpl14, AT1G27590, AK-HSDH II, AT3G45820, AT2G40430, AT2G11220, AT5G54950, AT1G52600, INH3, AT3G57910, AT1G27110, AT5G01030, ACT7, AT1G67820, PTB3, AHP3, CSLA03, MYB72, AT2G05080, AT5G55056,
VAL3, AT3G02760, AT3G11964, AT5G61890, AT1G70100, AT3G33187, MSRB8, AT4G10265, ACR1, AT1G04900, AT5G64395, AT4G05250, AT1G02290, AT1G14330, VPS2.2, RALFL8, AT1G51610, AT5G09225, AT1G60995, AT2G30115, AT3G45430, AT1G58643, AT1G58055, ARP1, AT5G43870,
AT1G64620, WNK4, UGD3, TBL11, AT3G52055, NRT1.7, AT4G01410, EER4, AT1G78890, AT3G30120, AT4G37660, AT4G06598, LCR27, AT3G28550, AT1G34770, AT5G08440, UBP23, CDC5, AT5G40130, AT5G50010, AT3G19360, SAG29, AT3G09280, AT1G14590, PRP39,
NF-YA2, AT5G59050, AT1G72340, KAK, AT3G61670, AT3G21100, AT2G06760, AT4G29960, AT5G06130, AT1G62870, AT3G46720, AT3G04721, HIR2, AT3G49540, AT4G19460, SMU1, PPa5, AT2G15360, AT5G10020, AT3G61198, MYB119, BAG7, AT2G43160, AT1G60400, AT3G32400,
AT3G03370, AT1G40104, DGD1, AT1G62050, AT2G16190, SHB, GL3, CLE25, AT5G01890, AT2G22750, AT3G20966, CYP96A1, AT1G55100, AT5G25475, DEG13, GOS11, AT1G53180, AT3G23310, EXPA9, AMT1;3, AT1G05675, AT5G46295, AT5G42500, AT1G17850, SYN4,
UNE7, FAD3, AT2G09992, CLT3, AT3G63070, ORP1C, AT2G13940, MRE11, RGF1, AT5G53690, OLEO1, AGP18, AT5G26190, AT5G34945, AT5G41450, AT5G55620, AT4G17670, ARC5, AT3G29647, MUS81, GPK1, CLP2, AT1G51720, AT3G54780, AT5G62360,
AT5G42320, AT1G31760, AT5G06700, AT5G34770, AT4G19430, AT1G47946, HAM4, AT5G05990, AT2G21220, MIR396b, AT5G38460, AT3G03440, AT2G20280, STE14A, GSL03, AT3G25790, AT1G67590, AT2G27610, AT4G09930, AT3G11490, RCE1, LARP6b, ZPR1, AT3G02555, AT1G27050,
AT5G64780, AT2G18810, AT2G37870, MYB22, AT3G09975, AT4G38020, MUB1, BGLU8, AT4G11950, AT5G37950, NLP7, AT5G62150, AT4G21970, FLS3, AT5G27690, TTA2, AT2G05110, CYP71B27, AT3G32035, AT5G28760, AT4G14920, AT2G37990, AT4G16008, IDD16, AT2G31050,
PME61, AT1G51410, HOL1, MVD1, AT4G13500, AT2G39690, APRL7, MES3, AT5G35760, CMT1, BRL1, VTC2, CWINV2, GA2OX8, AT5G20080, AT1G54660, AT1G35960, AT5G65590, ISU1, AT4G11550, PHB, PRXCB, AT1G65570, BCAT3, AT5G40540,
PYL4, ATSPS4F, CCH, AT5G67090, TAS3b, VHA-A2, AT2G11983, CASP3, IQD13, AT4G31320, AT3G60810, AT2G07780, ATPMEPCRD, PnsL3, AT4G33145, AT1G28120, CDKC;1, CYP705A24, AT2G06500, AT5G11870, MIR393b, RBL6, AT4G19420, MIR400, LBD16,
AT1G43040, SMO1-2, AT5G64650, AT1G52430, MYB49, AT3G08660, AT3G13670, CDS4, GSTU27, GolS3, EC1.2, AT3G16190, AT3G32980, AT1G69570, AT2G13295, AT1G37113, AT3G61700, AT3G14250, DEG1, AT1G17495, COPT6, UBP27, RTFL10, NHX5, AT5G05650,
AT5G53960, AIL5, AT1G64195, AT1G29310, AT2G38660, AT4G07967, AT3G30818, AT5G34869, UVR3, AT3G54070, AT2G43850, AT4G33565, AT1G67270, emb1441, AT2G45600, ATCSA-1, ATB' GAMMA, AT3G24710, AT1G40470, AT2G07580, SDD1, AT4G27810, AT1G55170, ARAC5, AT3G10350,
HEMA2, AT1G75210, LOX5, PMEPCRA, AT4G38340, EHB1, AT5G38370, AT3G53950, AT4G36790, AT2G30320, ABCE1, MSRB2, ADAP, AT1G62330, AT4G20970, AT4G28330, PEP, TGA10, MLO1, AT2G10608, AT5G54585, AT5G49530, RABA5E, AT3G07250, AT3G66654,
AT4G03565, AT5G32690, AT3G04350, AT1G54070, AT4G11410, emb2735, NFXL2, EMB2752, AT4G05494, INT1, AT5G54360, AT3G29430, AGP23, AT1G26170, AT2G05845, AT5G52990, AT1G70630, AT1G55440, AT5G28237, DFB, AT2G01580, AT1G69250, AT4G25870, ADC2, AT5G12110,
AT2G04220, AT3G52050, AT1G51350, AT1G48325, AT1G28040, ASG1, RDM1, AT3G06270, COX15, AT2G24440, SPHK2, AT4G19760, AT5G60080, AT3G42353, AT3G57320, MIR402, AT2G21510, AT1G08340, AT2G26800, GolS1, AT1G64880, VAP27-2, AT1G15090, AT1G67720, CNX5,
DA1, IGPD, MYB27, AT4G08868, AT2G27270, AT5G33898, PSK2, RABG3c, AT5G47660, AT3G42924, URH1, AT5G33280, ABCG18, AT2G14950, AT2G40770, SHP2, AT1G75980, AT5G67200, AT5G22090, BBX21, AT5G14890, AT2G23500, AT1G07985, MYB41, RCAR1,
IBS1, AT1G33660, AT5G11500, AT1G62981, AT2G40710, AT5G35160, AT3G55840, MYB7, AT5G26630, AT5G60680, AT5G33310, AT5G44060, AT2G28790, AT3G18430, AT2G44000, LBO1, AT3G18773, AT5G28052, AT3G26561, HSFA1D, AT5G13825, AT2G17556, AT5G65575, AT3G15780, KNAT2,
AT2G15830, AT2G24030, AT2G05753, ANNAT4, ERG28, FIP1, AT5G39473, AT5G56990, AT3G16330, AT5G16450, TROL, AT5G54980, EXL4, AT1G03365, ABO1, AT3G28005, LCR19, AT1G02650, AT1G09170, AT1G69070, AT3G13650, AT4G30790, ATAUX2-11, AT5G67620, AT1G55070,
TAF2, AT2G25185, PP2-B14, AT2G34750, AT2G29180, YSL5, AT3G18950, AGK2, UBQ12, AT5G46871, AT5G10890, AT1G64760, AT1G03620, RSL1, AT2G28770, LAC10, AT1G55360, AT2G14843, ATG8B, AT3G50420, AT4G09700, AT1G53120, MES12, AT3G44760, AT5G42570,
PAP2, AT1G01930, CPK21, AT3G28830, AT4G13264, AT2G24060, AT2G05350, AT2G35360, AT4G03824, ABP1, AT1G35450, SPL12, CUC1, FAR4, TT16, AT5G37445, AT3G62110, AT1G43883, AT5G14480, GRF8, OXA1, GR1, AT3G07565, AT4G08097, AT1G51802,
AT5G60090, BI1, GC1, AT3G05975, AT4G08264, AT5G33624, AT4G29770, AT5G15950, ALB3, PARP1, AT1G24010, HSFA3, SPL2, AT2G13280, MLH3, NRT1.9, XYL4, HAI3, BETA-VPE, AT1G36880, AT3G14360, AT3G48344, CYCD5;1, AT2G03370, AT1G68945,
AT3G46875, AT1G47860, AT2G12462, AT4G01600, AT1G28740, AT2G01900, AT1G74940, IRX12, AT3G51370, ABCI20, SAM-2, AT1G32250, AT5G53790, BGAL14, AT5G43000, AT4G17245, SFGH, DREB2A, AT3G17261, IQD30, AT1G27710, AT5G01335, AT2G05570, AT1G73620, PCNA2,
AT3G45248, CRA1, MIR778, OFP2, AT4G23530, ALDH6B2, AT5G15750, ABCG6, SPL, AT4G23490, AT4G02850, AT3G56730, 5PTase14, AT2G36895, SP1L5, AT4G38200, MBP2, AT3G46190, TPST, AT2G02910, AT1G62214, BT1, AHL19, ATCS, WOX11,
AT3G13120, AT1G68980, AT2G39240, ECT8, AT2G23860, AT2G24700, AT1G05291, CCA1, AT1G48145, AT2G15610, MRLK, AT5G41685, AT5G37072, AT3G16565, AT4G31620, AT3G17920, AT4G34555, FUM2, PUM17, AT1G67780, AT1G36095, AT3G43310, TBL27, AT1G79120, AT3G04990,
AT2G40360, AT2G35410, HIPL2, AT1G58090, AGL82, AT3G24465, AT3G01400, AT2G10605, AT1G74790, AT5G48780, AT5G17070, AT4G31140, CYP735A2, AT2G43465, AT2G17740, Phox4, AT2G22482, AT5G48970, AT3G20620, AT1G65032, AT5G03180, AT1G32570, AT3G27590, ChlAKR, AT1G63140,
AT4G27620, KIN10, BGLU16, AT1G62170, MYB32, AT5G38720, AT2G03350, BOR5, AT4G32970, ERF110, APE1, AT4G11393, AT1G48640, DL3, LCR43, CEP1, AT1G24388, AT5G55420, AT5G27944, AT2G44530, AT1G66320, AT1G28000, GATL2, AT5G56590, AT3G50350,
AT1G03740, AT2G13128, AT4G39900, AT1G70550, AT3G44830, DWF1, AT1G26470, AT3G42794, WAK1, MYA2, AT5G60930, AT5G12190, AT5G42620, AT1G72720, AT1G61890, LOG1, AT3G23690, AT1G19810, PUM2, APEM9, AT3G29774, AT1G67340, AT1G72790, AT5G41490, AT1G63060,
AT3G01660, AT1G12672, ALE1, AT3G12150, AT3G31960, NRPD2A, AT4G38520, AT5G42591, AT5G65220, AT5G10750, AT1G34680, AT4G02480, ST2A, AT4G07390, AT4G39860, CYP707A1, NADP-ME3, AT2G21460, NS1, AT2G31370, UMAMIT41, AT3G33163, AT5G28642, AT5G30247, NCED3,
AT5G24430, MT3, AT3G46680, MYB81, GulLO4, AT1G49560, AT1G56700, AT1G59722, AT5G09880, GNA1, AT1G61353, MYB2, FRA1, NAC095, NP3, AT1G49405, AT2G32795, AT3G16660, AT2G26390, CPL5, PSAO, MBD7, AT2G32310, AT3G10180, AT2G42100,
AT5G57290, ZFN3, GAMMA-VPE, AT3G11760, AT1G27070, AT5G57070, AT3G21570, AT4G07950, EIF4E, AT3G09850, AT3G22540, AT5G43415, AT4G29560, AT2G33490, POP1, SK8, AT2G24420, AT4G08455, AT2G15750, AT2G28390, AT2G03300, AT4G01975, RIF10, AT5G22788, AT3G59680,
ENGase85B, AT4G32330, AT4G33180, AT4G04260, SWEET3, AT3G23480, AT4G08596, AT3G27680, AT3G21080, UBP5, AT5G08400, ACS2, PTAC3, AT1G47765, AT2G40711, AT3G29634, AT1G06640, AT1G58400, NIR1, AT3G59670, AT4G23740, AT2G05645, AT5G24220, PMD2, AT3G21481,
AT3G07340, AT4G03835, AT5G64680, GTE6, AT1G32928, UCP2, RH1, AT2G19880, AT5G60980, AT1G24160, GRXS13, SKOR, NKS1, AT3G04545, AT4G39760, ABCI17, AT2G21640, AT4G21605, AT2G27650, AT1G24792, G6PD4, AS2, AT1G22110, AT4G28290, CSDP1,
AT2G44220, AT5G53090, AT1G24110, AT2G22795, AT2G36970, AT5G30123, AT4G11000, AT3G14431, AT2G17860, AT3G50230, AT1G59725, AT2G02430, AT3G16840, AT5G58412, CF9, AT3G33172, AT3G19890, UGT85A3, AT4G19060, AT4G08460, NUDT22, AT5G07322, CHX17, AT1G32160, AT4G12640,
OPT3, AT2G34835, MBD11, AT5G20440, AT2G37030, AT1G18460, AT4G27720, AT3G22530, AT1G61260, UGT73B3, AT1G17500, UMAMIT22, CDC20.4, AT4G04320, AT5G08010, AT4G05260, AT1G07760, AT3G12430, GRP9, PUB13, AT1G66510, SADHU3-2, AT3G04903, AT1G14688, AT5G33399,
TOC64-V, MEE29, AT1G70360, AT5G15190, AT4G04525, CYP708A2, MEE56, AT3G46320, AT3G15300, HUA2, AT3G59720, AT4G20180, AT2G20620, AT5G38260, AT4G05497, UMAMIT23, AT3G53600, EHD1, AT3G52800, AT2G19700, AT2G06810, AT5G28487, AT5G14860, AT5G54020, AT5G59990,
AT1G06137, DIR6, AT5G35150, AT2G47200, AT3G60690, AT1G64140, NRPC1, AT5G46417, RBL, AT1G07040, AT5G61490, AT2G27340, GSTL3, AT5G63350, AT1G72250, AT1G16630, AT5G55100, SPPA, AT4G06750, MIR319c, AT2G26230, AT3G30744, AT1G77290, CRK18, TBL8,
AT3G61111, AT1G53633, NRPB4, AT1G09645, BLH4, AT3G43436, AT4G08760, AT4G31441, DDF1, AGO4, AT4G04270, SYP131, AT2G15695, AT3G16060, HB6, RMA1, AT2G24690, CHX20, AT2G45850, AT1G80880, AT1G13485, AT5G58030, AT5G34560, AT2G38970, AT1G06700,
AT5G32136, MAGO, AT3G43280, UCP5, AT5G62610, AT3G45180, AT3G42590, B120, AT4G38370, AT2G14793, AT3G20541, AT5G38400, AT5G44350, AT3G43420, AT3G20800, AT4G34950, AT3G29210, HB-12, AT1G11960, AT1G78720, AT2G41710, CB5-D, AT3G50540, AT1G41755, SDN2,
AT4G26130, AT5G26710, AT3G03626, AT4G12830, AT3G44710, AT1G16550, bZIP4, SON1, AT1G80120, AT1G14250, SMAP2, AT2G45500, AT3G60850, FLC, AT1G71240, ACD5, AT5G53930, AT2G13440, AT3G22270, AT5G18750, AT5G23700, PAP19, AT5G18320, AT1G76910, AT3G25640,
AT1G69300, AT3G32023, AT4G20230, NRPB2, TFL2, AT5G26620, CKS1, AT3G10040, MYB62, ICDH, AT4G02120, HA1, AT3G47150, AT2G39910, AT5G51650, AT5G65274, AT3G47295, MIR319a, HA9, AT3G17570, VPS9B, AT5G24313, ASL9, AT1G35480, PAC1,
PME38, AT3G43260, AT4G19440, MSL10, NF-YC8, MIR166b, SUVH9, AT3G19950, AT5G54520, TMN1, AT3G33058, AT2G29970, AT1G20910, AT3G26235, AGC2-1, GA3OX3, RALFL29, GAUT14, SWI2, AT5G20810, AT3G21410, ABCG1, AT3G24110, AtVEX1, WOX14,
AT5G26990, AT3G02330, AT3G24929, ORC4, NPQ7, MUG6, CSLE1, AT2G19010, AT5G44306, AT4G36010, IAA9, AT3G51670, AT4G32440, VLN2, RPL, AT2G15860, AT5G28785, AT4G29200, AT2G27940, AT5G62780, STP2, I-2, HS1, ATCOAE, AT3G42186,
AT4G10990, SHV2, AT4G25580, GDU3, AT1G43005, BASL, PMEPCRF, AT5G35725, AT3G56408, AT3G44093, MIR848, AT1G80750, AT1G72430, BHLH32, AT2G45590, AT5G16470, AT4G12060, UDG4, AT5G13770, PLDALPHA3, AT4G02580, AT5G49990, AT5G65676, AT4G14200, AT5G53440,
AT2G28920, CYP79C2, TPR3, AT5G52030, SCPL19, AT5G24580, AT2G34123, AT5G15070, HWS, AT2G39560, AT5G45350, HB51, AT5G18330, AT2G28310, AT2G38250, AT2G11240, AT4G01090, AT1G27750, AT1G20795, MES7, MED19A, SYP73, AT3G63380, HMA1, BHLH92,
AT3G50720, AT1G31940, KNAT5, AT5G39430, ULT1, AT1G51805, AT3G11210, AT3G25720, BRU6, TAS2, EMB3105, AT2G44255, U2.4, AT3G30211, DL1C, AGL65, AT1G11370, AT5G04885, CCR1, AT3G22136, CLC-C, NUP1, AT2G04260, AT1G75190, EBS5,
AT5G37200, AT5G25550, RTE1, AT5G16520, LRR XI-23, AT5G64950, AT3G17800, LATE, NAC020, AT2G36695, AT1G34640, AT1G13550, AT5G55508, WRKY28, AT2G02620, AT5G46890, ANX1, AT1G22330, AT3G14580, SUT2, AT4G00940, AT4G22190, AT3G24740, STZ, AT5G36930,
AT3G42770, DUF2, AT2G16420, AT1G72270, POP2, AT5G35610, AT2G42550, AT2G04045, AT5G44590, XRN4, AT1G26590, AT5G28465, AT2G04036, BGLU7, AT4G35130, AT5G46490, SNF4, AT2G46690, AT1G53040, XK-2, AT1G76830, RANBP1, SYP81, AT4G09143, AT1G17910,
AT5G47250, AT4G38090, CHIA, EDA30, AT5G34852, AT4G01130, AT3G05540, AT1G18900, AT1G69420, AT1G64235, AT1G18090, AT1G36110, BXL1, SDE3, PAL3, QWRF2, SPI, PHO1;H1, AT1G21480, AT5G15802, AT3G05193, PUR4, AT4G22214, AT1G15640, AT1G30680,
COBL2, AT3G15604, AT4G29600, MAPKKK6, AT5G66840, AT5G20670, AT1G74010, AT1G30170, AT3G01790, AT5G40640, TXR1, AT1G63170, SCRL21, ADF4, AT1G36640, CKS, AT2G05200, AT5G35540, ERD5, AT2G03970, AT3G12260, CLE1, AT5G33410, NAT8, WRKY30,
AT4G23120, AT5G08670, AT1G24640, SIP4, LOG3, DI21, CYP98A3, ASY2, AT1G17780, AT3G05685, AT3G11250, CRK3, AT2G37950, AT2G23960, AT1G29190, AT5G28690, AT3G42713, AT3G54802, AT5G66535, AT4G30500, MYB66, AT4G21420, AT4G21700, HB2, SCAMP3,
AT2G21550, TCX2, TPR7, RH36, AT1G62650, AT2G13720, AT2G35120, AT4G10440, SAP, AT3G55350, AT5G41640, ENT6, CSLD5, LCR60, AT5G03110, UGP1, AT2G40350, AT5G46610, AT1G15175, GLR2.2, VLN3, AT3G12930, AT1G43575, CPK24, AT4G16165,
CASP2, YSL8, AT3G25990, AT5G48790, KT1, AT3G55470, AT3G45460, RAP, AT5G35810, PTI1-4, AT5G34866, CLO4, AT5G15080, JAZ5, AT1G20030, RRP41, AT1G33607, AT3G51720, AT4G09070, GRF3, NIP3;1, AT1G32220, GPP1, GFAT, AT5G03445,
AT4G32370, AT5G03390, AT3G22240, UBC10, AT1G35930, MIR156a, AT1G79130, AT3G07790, AT1G45063, BOP2, AT1G71420, AT4G28410, KAO2, CUC2, TRM13, CRLK1, AT5G55896, AT2G14535, AT5G41470, AT1G72500, UBP26, AT4G36860, AT1G36225, AT3G07300, AT2G11040,
ALDH3H1, AT4G00910, AT2G14206, AT3G07274, AT5G59210, MEE27, AT5G47150, AT5G64830, AT3G21040, AT5G55900, FUR1, AT3G30147, AT1G15330, AT5G11930, AT3G27860, AT1G71020, AT4G17250, AT1G70200, ABCG29, M17, AT2G19796, AT1G62370, CSP3, ATWHY2, AT1G65352,
AT5G01230, LBD18, IDH-VI, NAC075, AT2G24020, AT1G62766, AT2G24110, MYR2, KUP6, WRKY65, HSP81-3, TOPP4, sks17, UMAMIT13, AT5G17233, AT5G52145, AT1G70430, AT3G62380, AT5G18400, TLP10, AT3G26430, chx28, RALFL26, BGLU25, AT1G20240,
PRXR1, AT4G31110, RBP31, PUM7, AT4G16650, MBD02, AT1G26940, SRF8, AT4G06489, AT4G24860, AT3G07568, AT3G42712, RALFL5, AT3G57500, AT1G18270, AT2G05441, ATMIN7, AT5G36296, AT5G23250, AT4G16150, ARFB1C, AT3G18050, AT4G34090, NTMC2T2.1, AT4G31240,
AT2G14790, AT4G17100, ATECP31, AT3G30745, ARIA, AT1G21810, PSK1, PUM4, AT5G19640, AT2G05420, AT3G57990, AT3G47510, AT1G70960, CYT1, AT1G14600, AT5G51250, AT4G23930, AT1G55430, bZIP58, AT3G06665, NIP2;1, AT2G44090, SUVR5, MEF20, LTI78,
AT2G12325, AT1G71695, AT5G47130, CHR34, AT5G40460, AT2G21310, UBC19, MEE22, AT2G07000, GH9B6, AT1G42700, AT5G38690, FER, AT1G67645, AT5G01970, AT5G43066, GGT4, KAB1, AT2G15510, AT4G27852, HB21, TRM25, AT5G38550, IQD11, AT2G21340,
AT1G13040, NIMIN1, AT5G62900, ABCG34, AT1G78070, MIR823, OFP1, AT2G28085, AT1G58460, AT1G66720, BEE3, PFD3, AT2G27280, VPS20.1, AT5G18500, AT1G03020, MLP165, HSF3, SGT1A, AT5G40060, AT4G35725, AT2G04360, AT1G25230, NRT2.7, HDR,
AT2G18770, AT4G33150, QUL1, DFC, NRPB8B, HSP1, AT1G41840, AT1G06470, AT5G03810, AT1G05170, AT5G24810, AT4G00580, AT4G03200, POLD4, AT2G17300, AT3G56230, AT5G58000, AT3G25700, AT1G03280, AT4G10925, AT4G04407, AT5G34832, AT1G37020, AT2G41820, AT5G63040,
AT4G29640, AT5G03490, AT5G58495, AT1G62530, AT1G63720, AT5G62620, ACHT2, AT1G64142, AT1G21150, AT2G34110, AT2G04037, AT3G54270, NHL2, GCH, AT5G03990, AT4G04426, ANNAT1, AT1G03040, RLP56, AT5G25840, ABCC3, MIR831, AT5G48490, AT4G36052, SERK5,
AT2G48030, FPA, AT2G01970, AT5G12890, CUC3, RHD4, AT5G43550, GRI, AT5G64250, AT1G03580, ABCB15, AT1G51405, J20, AT5G29026, AT1G11925, AT2G06020, AT1G77670, ESP1, AT3G25660, AT4G00350, AT4G19750, AT1G44191, IAA18, AT5G08139, AT1G58265,
AT1G32740, AT5G06634, AT3G06545, AT2G03580, SDG29, AT2G13830, AT3G27410, AT1G12180, AT3G56920, MIR867, AT1G30060, LHCB2.1, AT4G32140, AT1G20132, AT4G19780, MYB33, RHS13, AT2G41020, AT5G18470, PRP39-2, PGSIP3, AT4G15020, GTR2, AT1G26690, AAE12,
AT5G41612, AT2G34950, AT5G32440, LPP2, AT1G72220, NAC105, AT5G65925, AT3G29642, AT1G28570, PUT2, FRS12, AT1G08270, ARLA1C, UBC30, AT2G34357, FtsHi1, AT3G26890, NDB1, AT3G02320, LpxD2, AT2G17530, AT2G23171, AT1G28327, AT5G06125, AT2G13300,
UBP16, AT2G45820, AT2G26440, HYH, AT3G27150, AT3G44950, AT1G27150, DEG2, AT5G02460, FMO GS-OX3, AT2G06150, AT3G04850, RGF2, AT1G33102, AT1G31485, AT5G62865, AT1G29640, CYP721A1, AT3G43620, AT1G55615, AT5G45310, AT3G60510, AT5G37560, AT5G24318, ERD2B,
AT1G15490, AT5G47070, AT2G04470, GSTF2, AT5G15260, AT2G21172, AT3G46220, WES1, AT5G59260, CYP71B8, AT1G57610, PUM19, AT4G08790, ATC, AT1G24000, AT1G12650, AT3G44605, AT1G52810, BAT5, AT2G07550, AT1G54950, PEN2, AT4G18150, AT1G01500, AT3G24860,
AT3G42645, AT1G28305, SPL14, PDE318, AT2G12385, AT4G19390, UCC2, AT3G33076, AT3G18777, LBD5, AT2G25312, AT3G21460, MGP, AT3G16070, AT3G58770, EXPA14, AT4G21920, AT3G54500, AT2G27160, SHT, AT1G62520, AT1G55590, MRB1, FAP1, AT5G14230,
MEE23, AT3G27700, TAF6B, AT3G13594, MLO6, LPPepsilon2, AT5G43680, c-NAD-MDH3, ACR10, AT2G44510, RHA2A, AT-HSFA7B, AT4G05595, KCS5, ROPGEF11, AT5G61997, AT1G32860, AT5G16100, TT12, ICK1, AT5G41650, bZIP16, AT4G09360, PTF1, RECQ4A,
EMB3136, AT3G59570, AT5G44680, AT1G75260, AT1G57790, AT5G66600, AT5G54569, PHV, AT5G54790, AT3G43250, AT3G25182, AT5G41060, AT5G08270, AT2G18220, NAS4, AT1G17600, AT5G63087, CXE17, AT1G60130, CYCD3;1, AT5G08650, AT1G63470, AT1G50450, AT3G53820, AT1G73920,
AT3G47490, AT1G12500, PAE1, EXL7, HSP17.6II, AT2G18530, CAM2, AT2G07792, PKp3, DRNL, AT3G21610, AT2G11730, CYP86A2, PBC2, CLC2, SSL3, MIR418, AT5G45560, AATP1, TOE3, AT3G10015, AT5G59790, AT3G23370, AT1G80745, AT3G46730,
AT5G11600, AT1G47770, FU, AT1G36480, AT2G16760, RHA1, AP3, AT2G32645, AT5G49555, ATCHX7, AT5G28545, AT5G05200, FANCM, AT5G55290, AT4G14620, SULTR3;1, AT2G38630, ARD1, AT1G19160, GlcNAc1pUT2, SPDS1, emb2731, AT2G06845, AT2G03250, PUM13,
AT2G29020, AT4G03813, AT4G18630, NAC001, LCR17, AT1G64510, TRM19, AT5G14035, AT3G30847, AT2G26267, BRG3, OEP37, BON1, SYTD, AT5G24570, AT5G67120, AT3G22142, AT3G29771, AT4G02760, PMR5, AT5G35910, NADK1, AT2G03260, AT5G45605, AT1G63530,
BRX-LIKE3, AT5G63480, AT5G24735, AT4G17990, AT5G60800, AT5G17080, AT4G07940, OLEO3, AT5G38960, AT1G09480, AT5G28637, AT3G57120, AT1G26550, LHCB2.2, AT4G19452, AT5G60380, TPS1, AT3G55677, AGP25, AT5G28420, AT5G51490, AT1G56390, AT1G57760, DGK4, AT1G30280,
AT3G27325, SGT1B, AT4G07934, PERK3, LCR57, BAN, AT5G47225, FP3, LUH, PTM, AT3G22421, AT1G20210, LCR54, AT4G21240, AT1G79480, AT2G16595, AT2G28140, AT3G48840, LBD11, AT3G10815, AT5G61680, AS1, SCL1, AT1G32110, AT3G17950,
CML11, APRL6, DGK2, AT3G56600, AT4G08074, AT5G29975, AT5G01732, GORK, AT1G22230, AT1G19560, AT5G35860, AT1G09250, AT5G16880, AT1G16800, NEK3, AT1G61105, EXT13, AT3G27330, AT1G63240, NRT2.3, ABCI14, AT1G50110, AT1G06590, AT1G22010, CPN60B,
AT5G40830, AT1G28395, AT3G19470, AT2G18590, ERA1, bZIP, AT2G16881, AT2G40230, AT2G33000, AT1G70380, AT4G21950, AT5G42053, AT2G10975, EB1a, AT5G44400, AT2G25350, AT5G23370, AT1G05060, TPS4, AT1G18871, AT5G35555, AT5G03870, AT5G49900, CDF2, AT5G29560,
AT3G16560, AT2G02870, ERF10, AT5G11240, AT5G38437, AT4G13040, AT2G40995, EXPA4, AT5G15990, AT1G53330, CPK20, AT5G28040, RAX2, AT2G33707, AT5G15680, AT4G33380, AT4G19050, HCA2, MLO4, CIPK1, MIR417, MOT2, AT4G39280, AT4G03816, AT4G28820,
RIP4, AT3G44580, AT5G49000, AT4G33850, AT3G43900, DRM1, UPL4, AT4G30090, AT1G36250, AT2G34238, AT2G01790, AT5G58480, AT1G03270, LigB, PROPEP1, CRF12, ECH2, AT5G16090, C2, SRC2, ACA11, BST1, AT3G28110, AT5G13100, IIL1,
FUS5, AT2G16015, AT5G66607, AT5G63225, AT5G12000, ARR7, AT3G48550, AT1G36910, DGR1, AT4G22060, AT2G01780, ATSRL1, AT5G15640, HIPP25, AT2G45540, AT2G23020, AT4G09430, AT5G08310, AT5G67630, PEX6, AT1G75760, CCP3, AT3G27360, RAD4, AT3G55720,
AT5G14840, RIN2, AT3G48208, AT3G22940, AT5G25410, BOP1, scpl46, AT4G09455, AT1G18470, AGL104, AT2G38800, AT1G75170, AT5G03795, AT5G17570, AT1G41855, AT1G53220, AT3G62988, ARGAH1, OMT1, AT1G63950, EPC1, AT2G41620, AT4G19670, AT5G66815, ARR15,
MPC, SUP, J8, AT5G58330, AT4G06491, BGLU15, SCL30, MKK4, AT5G56120, AT1G26773, AT3G14460, AAP7, NRT1.8, AT5G17700, AT3G23190, ELO3, HVA22H, AT5G28285, UCH3, AT1G77610, PSAD-1, COBL11, AT5G04670, AT3G57720, LCR68,
CDT1A, RTFL3, AT5G02580, UMAMIT1, AT1G26730, TPS2, AT1G43715, AT5G23900, LINC3, AT5G05020, AT5G51770, ARF18, AT4G02620, AT4G09875, AT1G26790, BSL2, SK20, FBS3, AT2G10040, RPL24, AT5G42720, AT2G20590, AT1G10385, EDA3, ACBP3,
AT3G07210, AT3G51870, AT5G38200, AT3G43840, AT1G28323, AT3G26265, AGL41, AT5G08505, OFP7, RPN1A, AT1G23050, PDLP2, SEP1, AT1G19600, AT3G54440, ROPGEF3, AT5G16800, AT3G55060, CYP76C5, AT2G40480, AT3G42553, AT2G47150, TFIIS, AT4G19150, AT4G03920,
MAF4, MBP1, NPSN13, MIOX5, AT3G23245, AT4G02170, CYP71B21, AT2G04710, AT1G35255, MIR169e, AT3G27400, AT1G50660, GONST5, AT5G28865, AT2G46572, AT4G04925, AT2G36350, AT5G11027, AT1G23510, CNGC17, EMB1674, AT1G25320, AT4G20310, AT2G22460, EX1,
AT2G01220, AT1G09932, AT2G12410, MFDX2, AT4G39170, HCF243, AT3G43726, FRS10, AT1G56710, AT3G29036, G-TMT, CHR42, PLA2-ALPHA, AT5G09840, GH9A4, AT2G37880, AT1G18680, AT1G16025, AT3G13820, HDG12, ERF104, AT5G38540, AT3G15940, TERT, AT5G01715,
TIM8, BGLU28, AT1G27385, AT4G22850, AT3G22580, AT3G49210, AT2G42860, ARA-2, AT4G06702, AT2G14630, AT5G53360, AT1G78865, AVA-P4, AT3G58380, DELTA-OAT, AT4G17140, AT3G29420, AT5G28662, AVA-P1, AT4G37860, AT5G35050, AT5G42370, TOC132, AT1G62480, AT4G28830

Transcription factor: OBP1 (AT3G50410)
